Artibeus anderseni: curated Gene Ontology annotations
Source: UniProt-GOA
Evidence codes: ISS sequence or structural similarity

mitochondrial inner membrane (cellular component, GO:0005743)
- MT-CYB (Cytochrome b): located in, ISS
